Organism: Mus musculus
Source: MSigDB 2026.2.Mm, Mammalian Phenotype Ontology

Members (8):
Adam10 Angpt1 Crebbp Ephb4 Itgb8 Mapk7 Ptprj Tek

Gene set: MP_FAILURE_OF_VASCULAR_BRANCHING
failure of vasculature to form divisions (offshoots)
Exact source: MP:0000264
